# TG(18:1(11Z)/16:0/18:2(9Z,12Z))[iso3]

Organism: Homo sapiens
Source: Harmonizome dataset HMDB Metabolites of Enzymes
Set type: metabolite
Association: protein-metabolite associations by manual literature curation
Measurement: association by literature curation

Genes (26):
APOC2 CEL CES1 DGAT1 DGAT2 GPAT3 LIPC LIPE LIPF LIPG LPL MGLL MOGAT1 MOGAT2 MOGAT3 MTTP P4HB PLB1 PLIN4 PNLIP PNLIPRP1 PNLIPRP2 PNLIPRP3 PNPLA2 PNPLA3
PNPLA4

Link: http://www.hmdb.ca/metabolites/HMDB10439
